Relations of Homo sapiens OST4 in curated interaction databases, through Pathway Commons

OST4 interacts with ANKHD1 (BioGRID) [PMID 35271311]; ANKRD17 (BioGRID) [PMID 35271311]; APBB1 (BioGRID) [PMID 35271311]; ASPH (BioGRID) [PMID 35271311]; ASXL2 (BioGRID) [PMID 35271311]; ATL3 (BioGRID) [PMID 35271311]; BACH1 (BioGRID) [PMID 35271311]; BARD1 (BioGRID) [PMID 35271311]; BRK1 (BioGRID) [PMID 35271311]; BUB1 (BioGRID) [PMID 35271311]; BUB1B (BioGRID) [PMID 35271311]; CANX (BioGRID) [PMID 35271311]; CCDC47 (BioGRID) [PMID 35271311]; CCNT1 (BioGRID) [PMID 35271311]; CDK9 (BioGRID) [PMID 35271311]; CKAP2 (BioGRID) [PMID 35271311]; CNN3 (BioGRID) [PMID 35271311]; COPB2 (BioGRID) [PMID 35271311]; CYB5A (BioGRID) [PMID 35271311]; DAD1 (IntAct/BioGRID) [PMID 31831667, 35271311]; DDOST (IntAct/BioGRID) [PMID 31831667, 35271311]; DDX39A (BioGRID) [PMID 32393512]; DMXL1 (BioGRID) [PMID 35271311]; DNAJB12 (BioGRID) [PMID 35271311]; DSG2 (BioGRID) [PMID 35271311].
OST4 interacts with EIF2AK3 (BioGRID) [PMID 35271311]; EMC2 (BioGRID) [PMID 35271311]; EMC8 (BioGRID) [PMID 35271311]; EMD (BioGRID) [PMID 35271311]; FAM241A (BioGRID) [PMID 35271311]; FAM50B (BioGRID) [PMID 35271311]; FKBP8 (BioGRID) [PMID 35271311]; GIGYF2 (BioGRID) [PMID 35271311]; GLP1R (BioGRID) [PMID 26272612]; HIRIP3 (BioGRID) [PMID 35271311]; HMOX2 (BioGRID) [PMID 35271311]; HOXB6 (BioGRID) [PMID 35271311]; HSP90B1 (BioGRID) [PMID 35271311]; JUP (BioGRID) [PMID 35271311]; KAT6A (BioGRID) [PMID 35271311]; KAT7 (BioGRID) [PMID 35271311]; KDM3A (BioGRID) [PMID 35271311]; KRTCAP2 (BioGRID) [PMID 35271311]; LAS1L (BioGRID) [PMID 35271311]; LIN37 (BioGRID) [PMID 35271311]; LIN52 (BioGRID) [PMID 35271311]; LIN54 (BioGRID) [PMID 35271311]; MAGT1 (IntAct/BioGRID) [PMID 31831667, 35271311]; MLEC (IntAct/BioGRID) [PMID 31831667, 35271311]; MSGN1 (IntAct/BioGRID) [PMID 32296183].
OST4 interacts with MYBL2 (BioGRID) [PMID 35271311]; NFXL1 (BioGRID) [PMID 35271311]; NSG1 (BioGRID) [PMID 35271311]; NUDCD2 (BioGRID) [PMID 35271311]; OSTC (IntAct/BioGRID) [PMID 31831667, 35271311]; PACRGL (BioGRID) [PMID 35271311]; PGRMC1 (BioGRID) [PMID 35271311]; PHF8 (BioGRID) [PMID 35271311]; PIAS1 (BioGRID) [PMID 35271311]; PICALM (BioGRID) [PMID 35271311]; PLAGL1 (BioGRID) [PMID 35271311]; POR (BioGRID) [PMID 35271311]; RAB10 (BioGRID) [PMID 35271311]; RAB11A (BioGRID) [PMID 35271311]; RAB2A (BioGRID) [PMID 35271311]; RAB3A (BioGRID) [PMID 35271311]; RAB5C (BioGRID) [PMID 35271311]; RAB7A (BioGRID) [PMID 35271311]; RBM26 (BioGRID) [PMID 35271311]; RBM4B (BioGRID) [PMID 35271311]; REL (BioGRID) [PMID 35271311]; RIF1 (BioGRID) [PMID 35271311]; RNF10 (BioGRID) [PMID 35271311]; RNF34 (BioGRID) [PMID 35271311]; RPN1 (IntAct/BioGRID) [PMID 23606741, 31831667, 35271311].
OST4 interacts with RPN2 (IntAct/BioGRID) [PMID 31831667, 35271311]; RRP1 (BioGRID) [PMID 35271311]; SCD (BioGRID) [PMID 35271311]; SEC23B (BioGRID) [PMID 35271311]; SEC24B (BioGRID) [PMID 35271311]; SIX1 (BioGRID) [PMID 35271311]; SMG7 (BioGRID) [PMID 35271311]; SPTLC1 (BioGRID) [PMID 35271311]; SSR1 (BioGRID) [PMID 35271311]; SSR3 (BioGRID) [PMID 35271311]; SSR4 (BioGRID) [PMID 35271311]; STAU2 (BioGRID) [PMID 35271311]; STT3A (IntAct/BioGRID) [PMID 23606741, 31831667, 35271311]; STT3B (IntAct/BioGRID) [PMID 23606741, 31831667, 35271311]; SUPT6H (BioGRID) [PMID 35271311]; TACC1 (BioGRID) [PMID 35271311]; TIA1 (BioGRID) [PMID 35271311]; TMED9 (BioGRID) [PMID 35271311]; TMEM258 (IntAct) [PMID 31831667]; TMEM43 (BioGRID) [PMID 35271311]; TMPO (BioGRID) [PMID 35271311]; TNRC6C (BioGRID) [PMID 35271311]; TONSL (BioGRID) [PMID 35271311]; TOR1AIP1 (BioGRID) [PMID 35271311]; TUSC3 (BioGRID) [PMID 35271311].
OST4 interacts with UBQLN1 (IntAct/BioGRID) [PMID 32296183]; UFL1 (BioGRID) [PMID 35271311]; VAPA (BioGRID) [PMID 35271311]; VAPB (BioGRID) [PMID 35271311]; VRK2 (BioGRID) [PMID 35271311]; WDR7 (BioGRID) [PMID 35271311]; YTHDF3 (BioGRID) [PMID 35271311]; ZC3H13 (BioGRID) [PMID 35271311]; ZC3HAV1 (BioGRID) [PMID 35271311].
OST4 is in a complex with DAD1 (IntAct) [PMID 14681455, 27085638, 31831667]; DDOST (IntAct) [PMID 14681455, 27085638, 31831667]; MAGT1 (IntAct) [PMID 14681455, 27085638, 31831667]; MLEC (IntAct) [PMID 14681455, 27085638, 31831667]; OSTC (IntAct) [PMID 14681455, 27085638, 31831667]; RPN1 (IntAct) [PMID 14681455, 27085638, 31831667]; RPN2 (IntAct) [PMID 14681455, 27085638, 31831667]; STT3A (IntAct) [PMID 14681455, 27085638, 31831667]; STT3B (IntAct) [PMID 14681455, 27085638, 31831667]; TMEM258 (IntAct) [PMID 14681455, 27085638, 31831667].